retinoblastoma cell
Homo sapiens, TISSUES (Jensen lab), knowledge channel; confidence from 1 to 5

A malignant congenital blastoma, occurring in both hereditary and sporadic forms, composed of tumor cells arising from the retinoblasts, appearing in one or both eyes in children under 5 years of age, and usually diagnosed initially by a bright white or yellow pupillary reflex -leukokoria.

Identifier: BTO:0001178
Parent terms: is a glioma cell; is a eye cancer cell
Aspect: BrendaTissueOBO

Genes annotated directly: confidence 4, UniProtKB-RC (80):
- ANO2 (anoctamin 2)
- SPC24 (SPC24 component of NDC80 kinetochore complex)
- PACC1 (proton activated chloride channel 1)
- VCPKMT (valosin containing protein lysine methyltransferase)
- STRBP (spermatid perinuclear RNA binding protein)
- SLC4A11 (solute carrier family 4 member 11)
- GALNT14 (polypeptide N-acetylgalactosaminyltransferase 14)
- CEP85 (centrosomal protein 85)
- CUEDC2 (CUE domain containing 2)
- MMD2 (monocyte to macrophage differentiation associated 2)
- AFG1L (AFG1 like ATPase)
- GEMIN7 (gem nuclear organelle associated protein 7)
- PRDM2 (PR/SET domain 2)
- HM13 (histocompatibility minor 13)
- ZNF195 (zinc finger protein 195)
- PIGQ (phosphatidylinositol glycan anchor biosynthesis class Q)
- CELF3 (CUGBP Elav-like family member 3)
- CCDC25 (coiled-coil domain containing 25)
- METTL2B (methyltransferase 2B, tRNA N3-cytidine)
- ZNF74 (zinc finger protein 74)
- EGLN3 (egl-9 family hypoxia inducible factor 3)
- CAMSAP3 (calmodulin regulated spectrin associated protein family member 3)
- PTPRF (protein tyrosine phosphatase receptor type F)
- SETX (senataxin)
- CHD6 (chromodomain helicase DNA binding protein 6)
- TBC1D24 (TBC1 domain family member 24)
- GOLGB1 (golgin B1)
- UQCC6 (ubiquinol-cytochrome c reductase complex assembly factor 6)
- DCD (dermcidin)
- MOAP1 (modulator of apoptosis 1)
- CAMKV (CaM kinase like vesicle associated)
- CDK5RAP1 (CDK5RAP1 mitochondrial tRNA methylthiotransferase)
- NRL (neural retina leucine zipper)
- ZCCHC17 (zinc finger CCHC-type containing 17)
- KHSRP (KH-type splicing regulatory protein)
- PCLAF (PCNA clamp associated factor)
- UNC119 (unc-119 lipid binding chaperone)
- CWF19L1 (CWF19 like cell cycle control factor 1)
- RELT (RELT TNF receptor)
- PPP1R3B (protein phosphatase 1 regulatory subunit 3B)
- SCG3 (secretogranin III)
- PTBP2 (polypyrimidine tract binding protein 2)
- RAX (retina and anterior neural fold homeobox)
- ANGPTL7 (angiopoietin like 7)
- CARD9 (caspase recruitment domain family member 9)
- DCLRE1B (DNA cross-link repair 1B)
- ATP5F1A (ATP synthase F1 subunit alpha)
- PHAX (phosphorylated adaptor for RNA export)
- UBR7 (ubiquitin protein ligase E3 component n-recognin 7)
- KIF4A (kinesin family member 4A)
- FABP12 (fatty acid binding protein 12)
- DNAJB11 (DnaJ heat shock protein family (Hsp40) member B11)
- CEP83 (centrosomal protein 83)
- CDHR1 (cadherin related family member 1)
- POC1A (POC1 centriolar protein A)
- YY1AP1 (YY1 associated protein 1)
- TMEM145 (transmembrane protein 145)
- RTBDN (retbindin)
- TYW5 (tRNA-yW synthesizing protein 5)
- AACS (acetoacetyl-CoA synthetase)
- AHCTF1 (AT-hook containing transcription factor 1)
- GSG1 (germ cell associated 1)
- CTPS2 (CTP synthase 2)
- DDX1 (DEAD-box helicase 1)
- EPB41L5 (erythrocyte membrane protein band 4.1 like 5)
- AIPL1 (AIP like 1 HSP90 co-chaperone)
- CDKN3 (cyclin dependent kinase inhibitor 3)
- GPBP1 (GC-rich promoter binding protein 1)
- MAK (male germ cell associated kinase)
- PXMP2 (peroxisomal membrane protein 2)
- CCDC28B (coiled-coil domain containing 28B)
- ZNF124 (zinc finger protein 124)
- ABCC6 (ATP binding cassette subfamily C member 6)
- NT5DC2 (5'-nucleotidase domain containing 2)
- TRAF4 (TNF receptor associated factor 4)
- XPO5 (exportin 5)
- TRIM24 (tripartite motif containing 24)
- TPD52L2 (TPD52 like 2)
- PROM1 (prominin 1)
- UBE2Z (ubiquitin conjugating enzyme E2 Z)
